# regulation of interleukin-1 production

Organism: Rattus norvegicus
Source: Gene Ontology annotations
Aspect: biological process
Evidence codes: ISO sequence orthology; ISS sequence or structural similarity

Any process that modulates the frequency, rate, or extent of interleukin-1 production.

Genes annotated directly (1):
- Anxa1 (annexin A1): involved in, ISS; ISO

Shown not to apply (1):
- Pla2g1b (phospholipase A2 group IB): acts upstream of, ISO

Further genes annotated to more specific terms (146):
- Nlrc3 (NLR family, CARD domain containing 3)
- LOC134485624 (high mobility group protein B1-like)
- Gsdmd (gasdermin D)
- Git1 (GIT ArfGAP 1)
- Myd88 (MYD88, innate immune signal transduction adaptor)
- Mir223 (microRNA 223)
- Hmgb1l1 (high mobility group box 1 like 1)
- Gstp1 (glutathione S-transferase pi 1)
- Ccl19 (C-C motif chemokine ligand 19)
- Mir877 (microRNA 877)
- Acp5 (acid phosphatase 5, tartrate resistant)
- Mefv (MEFV innate immunity regulator, pyrin)
- Nr1h4 (nuclear receptor subfamily 1, group H, member 4)
- Hk1 (hexokinase 1)
- Cd33 (CD33 molecule)
- Havcr2 (hepatitis A virus cellular receptor 2)
- Chrna7 (cholinergic receptor nicotinic alpha 7 subunit)
- Inava (innate immunity activator)
- Hmgb1 (high mobility group box 1)
- Ifng (interferon gamma)
- Gltpd2 (glycolipid transfer protein domain containing 2)
- F2r (coagulation factor II (thrombin) receptor)
- Mir132 (microRNA 132)
- P2rx7 (purinergic receptor P2X 7)
- Nlrp10 (NLR family, pyrin domain containing 10)
- Fzd5 (frizzled class receptor 5)
- Casp4 (caspase 4)
- Hdac2 (histone deacetylase 2)
- Errfi1 (ERBB receptor feedback inhibitor 1)
- Foxp1 (forkhead box P1)
- Sphk1 (sphingosine kinase 1)
- Ceacam1 (CEA cell adhesion molecule 1)
- Nod2 (nucleotide-binding oligomerization domain containing 2)
- Malt1 (MALT1 paracaspase)
- Mir101-2 (microRNA 101-2)
- Mir101a (microRNA 101a)
- Lilra5 (leukocyte immunoglobulin like receptor A5)
- Cd36l1 (CD36 molecule like 1)
- Il6 (interleukin 6)
- Ghrl (ghrelin and obestatin prepropeptide)
- Trim16 (tripartite motif-containing 16)
- Ccr5 (C-C motif chemokine receptor 5)
- Mir23a (microRNA 23a)
- Ccn1 (cellular communication network factor 1)
- Mir144 (microRNA 144)
- Lpl (lipoprotein lipase)
- Nlrp12 (NLR family, pyrin domain containing 12)
- LOC108350839 (high mobility group protein B1-like)
- Cx3cl1 (C-X3-C motif chemokine ligand 1)
- Elf4 (E74 like ETS transcription factor 4)
- Calca (calcitonin-related polypeptide alpha)
- Ptger2 (prostaglandin E receptor 2)
- Il1r2 (interleukin 1 receptor type 2)
- Gas6 (growth arrest specific 6)
- Zc3h12a (zinc finger CCCH type containing 12A)
- Camp (cathelicidin antimicrobial peptide)
- Il16 (interleukin 16)
- Tlr8 (toll-like receptor 8)
- Clec7a (C-type lectin domain containing 7A)
- Pml (PML nuclear body scaffold)
- LOC134486712 (platelet glycoprotein 4-like)
- Sirpa (signal-regulatory protein alpha)
- Casp1 (caspase 1)
- Hdac1 (histone deacetylase 1)
- Panx3 (pannexin 3)
- Mir206 (microRNA 206)
- Serpinb1a (serpin family B member 1A)
- Panx2 (pannexin 2)
- Isl1 (ISL LIM homeobox 1)
- Tyrobp (transmembrane immune signaling adaptor Tyrobp)
- S1pr3 (sphingosine-1-phosphate receptor 3)
- Stat3 (signal transducer and activator of transcription 3)
- App (amyloid beta precursor protein)
- Wnt5a (Wnt family member 5A)
- H19 (H19 imprinted maternally expressed transcript)
- Panx1 (Pannexin 1)
- Casp8 (caspase 8)
- S100a13 (S100 calcium binding protein A13)
- LOC134483981 (high mobility group protein B1-like)
- Mir181d (microRNA 181d)
- Smad3 (SMAD family member 3)
- Hmgb1l5 (high mobility group box 1 like 5)
- Mir361 (microRNA 361)
- Ripk2 (receptor-interacting serine-threonine kinase 2)
- Arrb2 (arrestin, beta 2)
- Lilrb4 (leukocyte immunoglobulin like receptor B4)
- Mir181c (microRNA 181c)
- Mir181a-1 (microRNA 181a-1)
- Il18 (interleukin 18)
- Apoa1 (apolipoprotein A1)
- Cd36 (CD36 molecule)
- Pycard (PYD and CARD domain containing)
- AABR07035218.1
- Arg2 (arginase 2)
- Cptp (ceramide-1-phosphate transfer protein)
- LOC134478941 (high mobility group protein B1-like)
- Gbp5 (guanylate binding protein 5)
- Aim2 (absent in melanoma 2)
- Ifnar1 (interferon alpha and beta receptor subunit 1)
- Il17a (interleukin 17A)
- Tlr4 (toll-like receptor 4)
- Jak2 (Janus kinase 2)
- Tlr2 (toll-like receptor 2)
- F2rl1 (F2R like trypsin receptor 1)
- Ptger4 (prostaglandin E receptor 4)
- Ffar1 (free fatty acid receptor 1)
- Serpinb1b (serine (or cysteine) peptidase inhibitor, clade B, member 1b)
- Lgals5 (galectin 5)
- Egr1 (early growth response 1)
- Tmed10 (transmembrane p24 trafficking protein 10)
- Cx3cr1 (C-X3-C motif chemokine receptor 1)
- Hmgb1l2 (high mobility group box 1 like 2)
- Mir204 (microRNA 204)
- Nod1 (nucleotide-binding oligomerization domain containing 1)
- Nlrp2 (NLR family pyrin domain containing 2)
- Mir181a2 (microRNA 181a-2)
- Tlr6 (toll-like receptor 6)
- Mir27b (microRNA 27b)
- Mir140 (microRNA 140)
- Nlrp3 (NLR family, pyrin domain containing 3)
- Tnf (tumor necrosis factor)
- Nlrp1a (NLR family, pyrin domain containing 1A)
- Stmp1 (short transmembrane mitochondrial protein 1)
- Trem2 (triggering receptor expressed on myeloid cells 2)
- Mir488 (microRNA 488)
- Mir142 (microRNA 142)
- Igf1 (insulin-like growth factor 1)
- Ccl3 (C-C motif chemokine ligand 3)
- Nlrc4 (NLR family, CARD domain containing 4)
- Ffar4 (free fatty acid receptor 4)
- Usp50 (ubiquitin specific peptidase 50)
- Hdac3 (histone deacetylase 3)
- Rela (RELA proto-oncogene, NF-kB subunit)
- Ghsr (growth hormone secretagogue receptor)
- Ccl20 (C-C motif chemokine ligand 20)
- Ager (advanced glycosylation end product-specific receptor)
- Orm1 (orosomucoid 1)
- Rad21 (RAD21 cohesin complex component)
- Ccr7 (C-C motif chemokine receptor 7)
- Aqp4 (aquaporin 4)
- Hspb1 (heat shock protein family B (small) member 1)
- Gdnf (glial cell derived neurotrophic factor)
- Hmgb1l3 (high mobility group box 1 like 3)
- Tnfaip3 (TNF alpha induced protein 3)
- Mir98 (microRNA 98)
- Mir708 (microRNA 708)

Identifier: GO:0032652
Synonyms: regulation of IL-1 production
Parent terms: is a regulation of cytokine production
Regulates: regulates interleukin-1 production
Child terms with annotated genes: regulation of interleukin-1 alpha production (17); regulation of interleukin-1 beta production (115); negative regulation of interleukin-1 production (56); positive regulation of interleukin-1 production (84)
